microRNA set: cellular response to mycotoxin (GO:0036146)
Species: Homo sapiens
Database: miEAA, GO Annotations indirect mature

microRNAs (41):
- hsa-miR-8059
- hsa-miR-3689d
- hsa-miR-185-3p
- hsa-miR-6783-3p
- hsa-miR-505-5p
- hsa-miR-3918
- hsa-miR-6885-5p
- hsa-miR-4508
- hsa-miR-7109-5p
- hsa-miR-6895-5p
- hsa-miR-4488
- hsa-miR-6784-5p
- hsa-miR-4697-5p
- hsa-miR-939-3p
- hsa-miR-4640-5p
- hsa-miR-7112-5p
- hsa-miR-1204
- hsa-miR-2277-3p
- hsa-miR-4743-5p
- hsa-miR-99a-5p
- hsa-miR-1268a
- hsa-miR-6795-5p
- hsa-miR-765
- hsa-miR-4726-5p
- hsa-miR-6852-5p
- hsa-miR-4471
- hsa-miR-1237-5p
- hsa-miR-6887-5p
- hsa-miR-6742-3p
- hsa-miR-6829-5p
- hsa-miR-637
- hsa-miR-665
- hsa-miR-885-3p
- hsa-miR-92a-3p
- hsa-miR-196b-3p
- hsa-miR-1268b
- hsa-miR-6134
- hsa-miR-4632-3p
- hsa-miR-6851-5p
- hsa-miR-1343-3p
- hsa-miR-328-5p
